# glucose mediated signaling pathway

Organism: Schizosaccharomyces pombe
Source: Gene Ontology annotations
Aspect: biological process
Evidence codes: IEA electronic annotation

The process in which a change in the level of mono- and disaccharide glucose trigger the expression of genes controlling metabolic and developmental processes.

Genes annotated directly (1):
- gpa2 (heterotrimeric G protein alpha-2 subunit Gpa2): involved in, IEA

Further genes annotated to more specific terms (9):
- git5 (G protein beta subunit Git5)
- git3 (G-protein-coupled receptor Git3)
- pka1 (cAMP-dependent protein kinase catalytic subunit Pka1)
- git11 (heterotrimeric G protein gamma subunit Git11)
- cap1 (adenylyl cyclase-associated protein Cap1)
- cyr1 (adenylate cyclase)
- hsp90 (Hsp90 chaperone)
- git7 (co-chaperone Git7)
- git1 (C2 domain protein Git1)

Identifier: GO:0010255
Synonyms: glucose mediated signalling
Parent terms: is a hexose mediated signaling; part of cellular response to glucose stimulus
Child terms with annotated genes: adenylate cyclase-activating glucose-activated G protein-coupled receptor signaling pathway (10)
